N-acetylgalactosamine kinase activity
Gallus gallus, Gene Ontology annotations

Catalysis of the reaction: ATP + N-acetyl-D-galactosamine = ADP + N-acetyl-alpha-D-galactosamine 1-phosphate.

Identifier: GO:0033858
Parent terms: is a phosphotransferase activity, alcohol group as acceptor; is a carbohydrate kinase activity
Aspect: molecular function
Evidence codes: IEA electronic annotation

Genes annotated directly (1):
- GALK2 (galactokinase 2): enables, IEA
